Phenotype: decreased diacylglycerol O-acyltransferase activity
Species: Schizosaccharomyces pombe
Database: PomBase single-locus phenotype annotations
Description: A molecular function phenotype in which the observed rate of diacylglycerol O-acyltransferase activity is decreased.
Identifier: FYPO:0003959
Synonyms: decreased DGAT activity; reduced diacylglycerol O-acyltransferase activity
Parent terms: is a decreased catalytic activity; is a abnormal diacylglycerol O-acyltransferase activity

Genes whose perturbation gives this phenotype (1):
- dga1 (diacylglycerol O-acyltransferase Dga1): dga1delta (deletion, Enzyme assay data) PMID:12963726
